# PMC3904823-pone.0084611.s010.docx-0-Edge 4-8 68 - DOWN UP 1

Organism: Homo sapiens
Source: Enrichr library Rummagene signatures
Set type: gene sets mined from supplementary tables of open-access papers
Resource: https://rummagene.com/

Labelled up (61):
ATP5PO, CCN5, ACKR3, SMARCA4, GSTO1, LSM2, LXN, HACD3, SLC44A1, TMEM14B, HSP90AA4P, LDHA, SLC7A2, HNRNPD, RWDD1, MRFAP1L1, DNMT1, TACSTD2, HEATR6, HNRNPA2B1, CD24, KPNB1, SLC38A2, TUBA1B, SLC38A1,
TMEM14DP, DDX1, MRFAP1, PSMA4, DYNLT2B, SRSF6, ATP5MC2, EIF4A2, CXXC5, CCND1, PRR15L, HSP90AA1, MRPL3, MLPH, TBC1D9, TMBIM4, MRPL24, MRPL22, SYTL2, COPS5, AARS1, XBP1, DPY30, TFPI, SRP9,
TMEM14EP, EPRS1, CDK4, GPER1, RHOBTB3, ENY2, GNL3L, COA3, TMEM14C, CLIC1, EIF3E

Study: PMC3904823
